neuron projection membrane
Rattus norvegicus, Gene Ontology annotations

The portion of the plasma membrane surrounding a neuron projection.

Identifier: GO:0032589
Parent terms: is a cell projection membrane; is a leading edge membrane; part of neuron projection
Child terms with annotated genes: axolemma (22); dendrite membrane (58); dendritic spine membrane (21); stereocilium membrane (7)
Aspect: cellular component
Evidence codes: IDA direct assay; IMP mutant phenotype

Genes annotated directly (4):
- Kcnc1 (potassium voltage-gated channel subfamily C member 1): located in, IDA PMID:18256021
- Nradd (neurotrophin receptor associated death domain): located in, IDA PMID:12095158
- Stx4 (syntaxin 4): located in, IDA PMID:32963038
- Unc5a (unc-5 netrin receptor A): located in, IMP PMID:19755150

Further genes annotated to more specific terms (82):
Kcnh1 Ank1 Robo1 Grin1 Gabra4 Ache Epb41l3 Gabrg3 Shisa9 Gabbr1 Adgrv1 Atp6ap2 Gabra5 Gabra2 Sgce Insr Mapt Wls Adora1 Mpp2 Slc12a5 Atp2b2 Gper1 Myo1d Gabarapl1
Sptbn1 Slc9a5 Trpc2 Atf4 Oprd1 Kcnc3 Kcnc2 Robo2 Hpca Grin2a Tacr3 Atp1a3 Slc1a2 Itga8 Pkhd1l1 Ush2a Mapk8ip3 Reg1a Icam5 Clcn2 Hcn1 Ripor2 Cacna1d Chrna7 Kcnj11
Myo1c Gabrg2 Kcnc4 Palm Adora2a Ddn Gria2 Vezt Drd1 Gabra3 Hcn2 Ppp1r9b Ngfr Oprm1 Dagla Gabre Gria1 Cntnap2 Akap5 Trpv1 Cacng8 Thy1 Cacna1b Shisa7 Gabra1
Gabrg1 Xndc1n Atp2b1 Kcnb1 Lamp5 Shisa6 Gabra6
